GO term: isocitrate lyase activity
Species: Escherichia coli K-12
Database: Gene Ontology annotations
Description: Catalysis of the reaction: isocitrate = glyoxylate + succinate.
Identifier: GO:0004451
Parent terms: is a oxo-acid-lyase activity
Aspect: molecular function
Evidence codes: EXP inferred from experiment; IBA biological aspect of ancestor; IDA direct assay; IEA electronic annotation

Genes annotated directly (1):
- aceA (isocitrate lyase): enables, IDA PMID:15470117; EXP PMID:3281659; IDA PMID:3291954; EXP PMID:7826335; 2 more
